Disease: deafness-dystonia-optic neuronopathy syndrome
Species: Caenorhabditis elegans
Database: Alliance of Genome Resources disease annotations
Description: A mitochondrial metabolism disease that is characterized by hearing loss that begins early in life, problems with movement, impaired vision, and behavior problems, and has material basis in mutations in the TIMM8A gene resulting in abnormal protein transport within the mitochondria.
Identifier: DOID:0050757
Synonyms: DDP; DDS; deafness (DFN-1) dystonia, mental deficiency and blindness; deafness-dystonia-optic atrophy syndrome; deafness dystonia syndrome; Jensen syndrome
Parent terms: is a cortical deafness; is a intellectual disability; is a dementia; is a syndrome; is a dystonia; is a optic atrophy; is a mitochondrial metabolism disease; is a Deaf-Blind Disorders
Evidence codes: IEA electronic annotation; IMP mutant phenotype

Associated genes (2):
- ddp-1 (Mitochondrial import inner membrane translocase subunit Tim8): implicated via orthology, IEA based on TIM8 (Sce), TIMM8A (Hsa), Timm8a1 (Mmu) | implicated, IMP PMID:15485840
- tin-13 (Mitochondrial import inner membrane translocase subunit tim-13): implicated via orthology, IEA based on TIM13 (Sce)
